Gene list: vulvar melanoma
Species: Homo sapiens
Database: Harmonizome dataset DISEASES Text-mining Gene-Disease Association Evidence Scores
Set type: disease
Association: gene-disease associations from automated text-mining of biomedical literature
Measurement: association by text-mining

Genes (11):
RREB1, NMS, ATF1, MLANA, APOLD1, EIF2AK3, TYR, HRAS, NRAS, CDKN2A, KRAS
